Scott syndrome
Homo sapiens, Enrichr library Rare Diseases AutoRIF ARCHS4 Predictions

Set type: genes associated with a disease
Resource: https://amp.pharm.mssm.edu/geneshot/

Genes (200):
ABCC1, ABLIM3, ACRBP, ACSL1, ACTN1, ACTR2, AHNAK, AKAP19, ANAPC2, ANO6, ANXA11, AP5B1, APH1A, AQP10, ARAP1, ARHGAP27, ARHGEF11, ARHGEF2, ATXN7L3, BCL2L1, BCL3, CABP5, CAPN1, CAPZB, CAVIN2,
CD68, CEBPB, CHMP4B, CHPF2, CHST15, CMTM5, CTDSP1, CTSA, CTSS, CTSZ, CXCR2P1, CYTH1, DAPP1, DIAPH1, DNM2, EFHD2, EHBP1L1, EHD1, ELF4, ELL, EML3, FBRS, FERMT3, FLII, FLNA,
FMNL1, FOSL2, FURIN, GAA, GAK, GAS2L1, GGTA1P, GNAI2, GNS, GP1BA, GP9, GRAP2, GRK2, GRN, H2AC6, HCK, HLA-A, HLA-E, IGF2R, IKBKG, IL13RA1, INF2, ISY1-RAB43, ITGAX, ITGB3,
KHNYN, KLF13, LAMP1, LASP1, LGALS12, LILRB2, LIMS1, LRP10, LYN, MAN2B1, MAP2K3, MAP3K7CL, MAPKAPK2, MAX, MBNL1, MCL1, MGAT1, MGAT4B, MINDY1, MINK1, MOB3C, MOGS, MPP1, MSN, MTPN,
MVP, MYH9, MYO9B, NADK, NBEAL2, NCF2, NCOA4, NIBAN2, NPL, NUCB1, OGFR, PACSIN2, PBX2, PCGF5, PF4V1, PICALM, PIEZO1, PIK3R5, PLEKHM2, PLEKHO2, PLXNB2, PNPLA6, PPP1R18, PPP6R1, PRKCD,
PSAP, PSTPIP2, PTCRA, PTGS1, PTPN18, PTPRJ, PXN, RAB27B, RAB35, RAB5C, RAPGEF1, RASA3, RGS10, RGS18, RPS6KA1, RPS6KA4, RUFY1, RXRA, SBNO2, SDF4, SEC61A1, SEPTIN9, SH3BP1, SH3BP5L, SIRPA,
SLC10A3, SLC16A3, SLC6A6, SMOX, SQOR, STAT6, STK40, STOM, STX11, STXBP2, SUN2, SUPT6H, TAGLN2, TBC1D2B, TCIRG1, TEP1, TFE3, TGFB1, TGFBR2, TGOLN2, TLN1, TLR2, TLR4, TMBIM1, TMEM127,
TMEM140, TMEM63B, TNFRSF1B, TNIP1, TPCN1, TPP1, TRAPPC10, TRAPPC14, TREML1, TRIM25, TUBB1, TYK2, UNC13D, UNC93B1, UPF1, VASP, VCL, WDR1, WDR81, WDTC1, WIPF1, ZDHHC5, ZDHHC7, ZNF185, ZYX
